PMC7359337-41598 2020 68141 MOESM6 ESM.xlsx-up-Supplementary Table S5
Homo sapiens, Enrichr library Rummagene signatures

Study: PMC7359337
Set type: gene sets mined from supplementary tables of open-access papers
Resource: https://rummagene.com/

Labelled up (249):
ABCA1, ABCA12, ABCA5, ABCC12, ABCC3, ABCG1, ACCS, ADAM8, ADAMTS15, ADAMTS4, AIFM3, ANGPTL4, ANKRA2, ANKRD37, ANKRD61, ANKS1B, ANO9, ANTXR2, AQP3, AR, AREG, ARHGAP15, ARID5A, ARMCX1, ATG16L2,
ATP8A1, AVIL, AZGP1, BCL6, BHLHE40, BICDL2, BMF, BNIPL, C8orf44-SGK3, CALCOCO1, CALCR, CAMK2N1, CASD1, CATSPER2, CATSPERB, CCDC183, CCDC85A, CCNDBP1, CCNG2, CDON, CECR2, CFAP70, CGNL1, CHRD, CHST1,
CIDEB, CITED1, COL7A1, CXCR4, DACH1, DDIT4, DEPTOR, DGKD, DHRS2, DISP3, DNAJC18, DOC2A, DOK7, DQX1, DUSP10, DUSP5, DUSP6, EGR1, EGR3, EML6, ENHO, ENTPD8, EPB41L3, EREG, FAM110C,
FAM227A, FBXL8, FBXO15, FGD5, FIBCD1, FOS, FOSB, FSIP1, GALNT5, GGT5, GREP1, HBP1, HES1, HMGCS2, HNRNPU, HPX, HSF4, ID2, IER5L, ING4, IRF2BP2, IRS1, IRS2, ITGA10, ITGB6,
ITPR1, KCNE4, KCNJ11, KIF12, KLHL24, KMO, KRT15, LCA5, LDLRAD4, LFNG, LPAR6, LRP4, LRRC31, LRRC75B, LRRN3, LUC7L2, MAFF, MAGED2, MAN2C1, MAP3K12, MAPK15, MC1R, MFSD2A, MST1, MST1L,
MXI1, MYLK4, MYO15A, MYO15B, NEIL1, NEK10, NEXMIF, NFATC4, NKAIN1, NOXA1, NPHP3, NR4A1, NR4A2, NR5A2, NXPH3, PAQR6, PCMTD1, PCSK4, PDE3B, PDLIM3, PGGHG, PIK3IP1, PIK3R1, PIP, PISD,
PLA2G6, PLEKHD1, PLIN5, PLXDC2, PLXND1, PNPLA7, POLR2J, POLR2J2, POLR2J3, PPFIA4, PPP1R3B, PPP1R3C, PRR15, PTGER4, PWP2, RAB30, RAB31, RAB37, RABL2A, RABL2B, RADIL, RANBP3L, RBM11, RDH16, RET,
RHOBTB1, RND1, RNF152, RPS6KA5, RSRP1, RTEL1, RUNDC3A, SAMD11, SASH1, SCART1, SEC14L2, SEC31B, SELENBP1, SEMA6B, SEMA6C, SERHL, SERHL2, SERPINA10, SERPINI1, SGK3, SIX1, SLC16A3, SLC16A8, SLC25A53, SLC27A1,
SLC4A8, SLC7A6OS, SMARCD3, SPAG4, SPRY4, SPSB1, SPTBN5, SRARP, SRMS, SRPK3, SSTR2, STAT5A, STMN3, STMND1, STXBP5L, SULT1A1, SULT1A2, SULT1A3, SULT1A4, TAGLN, TC2N, TCP11L2, TFF1, THRSP, TIPARP,
TM4SF1, TMEM121B, TMEM154, TMEM229B, TMEM8B, TNFRSF11A, TNFRSF25, TNFSF10, TPK1, TPSG1, TSC22D1, TTC14, TTLL3, TUBB3, VEGFA, WIPI1, YPEL2, ZBTB16, ZBTB20, ZBTB7C, ZNF557, ZNF558, ZNF670, ZNF878
